# PMC7205785-JCMM-24-4981-s008.xlsx-up siMETTL3 Vs siNC-siMETTL3 Vs siNC Up-Regulated Genes

Organism: Homo sapiens
Source: Enrichr library Rummagene signatures
Set type: gene sets mined from supplementary tables of open-access papers
Resource: https://rummagene.com/

Labelled up (719):
ABCA2, ABCA3, ABCC1, ABCG1, ACE, ACO1, ACTB, ACTR1B, ACTR3B, ACVRL1, ADAM15, ADAMTS1, ADAMTSL1, ADGRG1, AFMID, AGO1, AGPAT2, AK3, AKAP1, AKR7A2, AKR7A3, AKR7L, ALDH3A2, ANGPT2, ANGPTL2,
ANK1, ANKRD26, ANKRD52, AP1B1, APBA2, APH1A, APLN, ARHGAP28, ARHGAP33, ARHGAP39, ARHGEF1, ARHGEF10, ARHGEF15, ATAD3A, ATAD3B, ATAD3C, ATG101, ATG4A, ATG9A, ATN1, ATP5F1D, ATP5MC2, ATP6AP1, ATP6V0B, ATP6V0C,
ATP8B2, ATP9A, AURKAIP1, AUTS2, B3GALT6, B4GALT2, BABAM1, BAD, BCKDK, BCL2L1, BCL6, BCL7A, BCL7C, BEND3, BICD2, BMX, BRI3BP, BRPF1, BTBD2, C1QTNF5, C2CD4B, CACNG6, CAD, CARS2, CAVIN1,
CBS, CBX6, CCDC107, CCDC167, CCDC85B, CCDC86, CCNE1, CCNF, CD200, CD34, CDAN1, CDC34, CDC42EP1, CDCA7, CDK4, CDR2L, CENPM, CFAP298, CFAP36, CHAF1A, CHCHD1, CHPF2, CHST1, CHST14, CHST3,
CIAO2B, CINP, CIPC, CISD3, CLDN5, CLEC14A, CLPTM1, CLPX, COLGALT1, COPZ2, CORO1B, CRACR2B, CRAT, CRELD2, CSGALNACT1, CSK, CSNK1G2, CTDSPL, CTIF, CTSD, CTTNBP2, CXCL12, CYB5R5, CYC1, CYP27A1,
DAG1, DAP, DBN1, DBNDD1, DCAF15, DCHS1, DCTN3, DCXR, DDT, DDTL, DDX56, DENND5B, DEPP1, DFFB, DGCR6, DGCR6L, DGKZ, DGUOK, DHX34, DIPK2B, DLL4, DNAJB2, DOHH, DPH3, DPH3P1,
DPH5, DPP7, DPP9, DPY19L2, DPY19L2P1, DPY19L2P2, DPYSL2, DTD1, DTYMK, DUSP14, DUSP23, DUSP7, DVL1, DVL1P1, DXO, DYNLRB1, DYSF, E2F1, E4F1, ECI1, EEF2K, EEF2KMT, EFEMP1, EFHD2, EGFL7,
EHD2, EIF3C, EIF3CL, EIF3F, ELP1, ELP6, EMCN, ENG, ENGASE, ENSA, ENTPD1, EPAS1, EPN1, ERI3, ESRP2, ESRRA, ESS2, ETFB, FADS3, FAM117B, FAM124B, FAM169A, FAM171A1, FAM174C, FAM3A,
FAM78A, FAM86B1, FAM86B2, FANCE, FARSA, FASN, FBRSL1, FBXL15, FBXL18, FBXL19, FBXO21, FDPS, FEZ1, FGFRL1, FITM2, FKBP8, FLAD1, FLOT2, FLYWCH1, FLYWCH2, FN3K, FOXC2, FRAT2, FSCN1, FSD1,
FTL, FZD1, G3BP2, G6PC3, GALE, GAN, GANAB, GAS2L1, GCAT, GDF15, GFUS, GINS3, GLTP, GMPPA, GMPPB, GNAI2, GNG11, GPAA1, GPI, GPR4, GPSM1, GSTM2, GSTM4, GSTP1, H1-5,
H2AC12, H2AC4, H2AC8, H2AJ, H2AX, H2BC13, H2BC26, H3-3A, H3-5, H3C13, H3C14, H3C15, H4C1, H4C11, H4C12, H4C13, H4C14, H4C15, H4C16, H4C2, H4C3, H4C4, H4C5, H4C6, H4C8,
H4C9, HABP4, HEXIM1, HEY2, HIC1, HIC2, HMOX1, HMOX2, HNRNPA0, HOXB7, HPCAL1, HPDL, HPS6, HPX, HSPA12B, HSPB1, HSPG2, HYAL2, ICAM2, IDH2, IER5L, IGFBP4, IMPACT, IMPDH1, IMPDH2,
INTS9, IQCE, ISOC2, ITGA10, ITGB8, ITPA, ITPKB, ITPR1, ITPRIPL1, JAG2, JCAD, JMJD4, KCTD1, KCTD12, KIAA0930, KIAA1549L, KIF26A, KIT, KLF2, KLHDC3, KRABD3, KRT18, KRT7, KRT80, LAMA4,
LDB2, LETM1, LETM2, LFNG, LMAN2, LONRF1, LPCAT1, LRFN4, LRRC8A, LRRC8E, LSM10, LSM4, LTBP2, LYPLA2, MAGED1, MAP2K2, MAP3K11, MAP3K6, MAPK12, MARCKSL1, MARS2, MBLAC2, MBOAT7, MCAM, MCRIP1,
MCRIP2, MECR, MEGF8, MEGF9, MEX3A, MEX3B, MEX3D, MFNG, MFRP, MGAT5, MGLL, MICAL2, MIF, MINDY1, MINDY4, MLLT1, MLLT3, MMP14, MMRN2, MPG, MPI, MPND, MPP1, MRAS, MRGBP,
MRPL28, MRPL36, MRPL38, MRPL41, MRPS26, MT1X, MT2A, MTA1, MTCL2, MTG1, MTRR, MYBBP1A, MYPOP, NAA11, NACC2, NALF1, NBEAL2, NCKAP5L, NCOA2, NDRG3, NDST1, NDUFA11, NDUFB7, NDUFS8, NEIL2,
NEIL3, NELFB, NES, NHSL2, NIBAN2, NID2, NLE1, NLRX1, NME4, NOL4L, NOLC1, NOTCH1, NOTUM, NPDC1, NPM3, NPW, NR2C2AP, NR4A1, NRARP, NSDHL, NT5M, ORAI1, OSBPL7, OXA1L, OXLD1,
P3H4, PACSIN3, PAG1, PALD1, PALMD, PAM16, PARN, PBXIP1, PCBP3, PCBP4, PCNX3, PCTP, PDCL3, PDE3B, PDXP, PEF1, PEX11A, PEX6, PFKL, PGAM5, PGAP2, PGP, PHF3, PHF5A, PHKA1,
PHLDA3, PHRF1, PI4KA, PIM3, PIP5K1C, PITPNM2, PKN1, PKP4, PLCB3, PLEKHG1, PLEKHG4, PLEKHG5, PLOD1, PLXNA1, PLXNB1, PLXNB2, PMVK, PNP, PODXL, POFUT4, POMGNT1, POMK, POP4, PPARD, PPM1F,
PPP1CA, PPP1R16B, PPP1R37, PRDM16, PREB, PRKACA, PRKAR2A, PRKAR2B, PRMT6, PROSER3, PRPF19, PRXL2A, PRXL2B, PSEN2, PSMB5, PSMD8, PTPN18, PTPRE, PUF60, PXMP4, PYCR2, QTRT1, R3HDM4, RABL6, RAC3,
RALGDS, RANBP2, RASIP1, RBM15B, RBM38, RBPMS2, RCE1, RCN2, RCN3, RECQL4, RELT, RFLNB, RGCC, RGS19, RHOC, RINL, RITA1, RNF126, RNF187, RNF212, RNF41, RNH1, ROBO4, ROGDI, ROR1,
RPGRIP1L, RPP25, RPS15, RPS19BP1, RPS2, RPS6KA4, RPUSD1, RRAS, RRP9, RSAD1, RTL6, RTL8A, RTL8B, RTL8C, RUSC2, RUVBL2, S100A16, S1PR1, SAMD11, SAPCD2, SARAF, SCAMP5, SCARA3, SCARB1, SCD,
SCRIB, SCRN2, SELPLG, SEMA6B, SEPTIN5, SERINC2, SERPINB6, SERPINH1, SETD7, SFXN2, SFXN3, SH2D3C, SH3BGR, SH3TC1, SHISA2, SHISA5, SHROOM3, SHROOM4, SIGIRR, SIPA1L2, SLC10A3, SLC16A5, SLC23A3, SLC27A4, SLC2A1,
SLC35B2, SLC35E4, SLC43A2, SLC66A2, SLC75A1, SMAD6, SMARCB1, SMARCD3, SMN1, SMN2, SMTN, SNED1, SNRNP25, SNX17, SOBP, SOCS3, SOCS7, SORBS3, SORD, SOX12, SOX4, SPG7, SPICE1, SPNS2, SPPL3,
SRI, SRM, SSNA1, SSU72, ST3GAL4, ST6GALNAC4, STEAP3, STK25, STXBP1, STYXL1, SYDE2, SYNGR2, TACC2, TAMALIN, TANGO6, TBC1D13, TBCD, TBL2, TCF3, TEDC1, TFAP4, TFRC, TGM2, THAP7, THBS1,
THEM6, THSD7A, THYN1, TIMM21, TINAGL1, TJAP1, TM4SF1, TM9SF4, TMED3, TMED9, TMEM101, TMEM106C, TMEM147, TMEM161A, TMEM201, TMEM39A, TMEM94, TNFRSF10A, TNFRSF10B, TNFRSF10C, TNFRSF10D, TOMM22, TONSL, TOR4A, TPD52L1,
TPI1, TPM4, TRABD, TRAF7, TRAP1, TRAPPC9, TRIM47, TRIM65, TRIOBP, TSHZ1, TSHZ3, TSPAN13, TSPAN14, TSPAN4, TSPYL4, TTLL12, TTYH3, TUBA1B, TUFM, TXNL4A, TXNRD3, TYSND1, UAP1L1, UBAC1, UBL4A,
UBTF, ULK3, UNC119B, UNG, UQCRC1, USP13, VASH1, VAT1, VOPP1, VPS37B, VWA1, WASF3, WDR18, WDTC1, WFS1, WTIP, ZBED4, ZBTB45, ZBTB7A, ZC3HAV1L, ZC4H2, ZDHHC16, ZDHHC8, ZFP64, ZFYVE27,
ZMAT5, ZMIZ2, ZNF18, ZNF205, ZNF250, ZNF275, ZNF322, ZNF335, ZNF395, ZNF414, ZNF449, ZNF579, ZNF593, ZNF668, ZNF746, ZNF777, ZNF787, ZNRF3, ZW10

Study: PMC7205785
